PMC8200445-JCSM-12-629-s002.xlsx-RET Vs disuse-Unnamed 3 RET
Homo sapiens, Enrichr library Rummagene kinases

Study: PMC8200445
Set type: gene sets mined from supplementary tables of open-access papers
Resource: https://rummagene.com/

Genes (27):
- XPO6 (exportin 6)
- TNFRSF1B (TNF receptor superfamily member 1B)
- STARD8 (StAR related lipid transfer domain containing 8)
- CD81 (CD81 molecule)
- TICAM1 (TIR domain containing adaptor molecule 1)
- SLC25A44 (solute carrier family 25 member 44)
- LAMA5 (laminin subunit alpha 5)
- RRAS (RAS related)
- ACVRL1 (activin A receptor like type 1)
- DDX39A (DExD-box helicase 39A)
- NPR1 (natriuretic peptide receptor 1)
- STX4 (syntaxin 4)
- TXLNA (taxilin alpha)
- ADGRE2 (adhesion G protein-coupled receptor E2)
- CX3CL1 (C-X3-C motif chemokine ligand 1)
- KDELR1 (KDEL endoplasmic reticulum protein retention receptor 1)
- ADM (adrenomedullin)
- GMDS (GDP-mannose 4,6-dehydratase)
- PTBP1 (polypyrimidine tract binding protein 1)
- LZTR1 (leucine zipper like post translational regulator 1)
- PLOD3 (procollagen-lysine,2-oxoglutarate 5-dioxygenase 3)
- ADGRE5 (adhesion G protein-coupled receptor E5)
- RAB35 (RAB35, member RAS oncogene family)
- CAVIN1 (caveolae associated protein 1)
- CDC42EP4 (CDC42 effector protein 4)
- TSPAN4 (tetraspanin 4)
- RING1 (ring finger protein 1)
